Hemivertebrae
Homo sapiens, Human Phenotype Ontology gene annotations

Absence of one half of the vertebral body.

Identifier: HP:0002937
Synonyms: Hemi-vertebrae; Hemivertebra; Missing part of vertebrae
Parent terms: is a Abnormal vertebral body morphology; is a Vertebral segmentation defect
Child terms with annotated genes: Lumbar hemivertebrae (4); Thoracic hemivertebrae (7); Cervical hemivertebrae (2)

Genes with this phenotype in their diseases (56):
- ACTB (actin beta): Becker Nevus Syndrome (OMIM:604919)
- ALPK3 (alpha kinase 3): cardiomyopathy, familial hypertrophic 27 (OMIM:618052, 1/1)
- ATP6V1B2 (ATPase H+ transporting V1 subunit B2): DOORS syndrome (ORPHA:79500, very rare)
- ATRX (ATRX chromatin remodeler): alpha-thalassemia/impaired intellectual development syndrome, X-linked (OMIM:301040)
- B3GLCT (beta 3-glucosyltransferase): Peters plus syndrome (OMIM:261540)
- CAPN15 (calpain 15): oculogastrointestinal-neurodevelopmental syndrome (OMIM:619318, 1/5)
- CCDC22 (CCC complex scaffolding subunit CCDC22): 3C syndrome (ORPHA:7, occasional)
- CDK10 (cyclin dependent kinase 10): Al Kaissi syndrome (OMIM:617694)
- CHD7 (chromodomain helicase DNA binding protein 7): CHARGE syndrome (ORPHA:138, occasional); CHARGE syndrome (OMIM:214800)
- DLK1 (delta like non-canonical Notch ligand 1): Kagami-Ogata syndrome due to paternal uniparental disomy of chromosome 14 (ORPHA:96334, occasional)
- DLL3 (delta like canonical Notch ligand 3): spondylocostal dysostosis 1, autosomal recessive (OMIM:277300, 2/3)
- DPP9 (dipeptidyl peptidase 9): hatipoglu immunodeficiency syndrome (OMIM:620331, 2/2)
- DPYSL5 (dihydropyrimidinase like 5): 3C syndrome (ORPHA:7, occasional)
- DVL1 (dishevelled segment polarity protein 1): Autosomal dominant Robinow syndrome (ORPHA:3107, frequent)
- DVL3 (dishevelled segment polarity protein 3): Autosomal dominant Robinow syndrome (ORPHA:3107, frequent)
- EBP (EBP cholestenol delta-isomerase): X-linked chondrodysplasia punctata 2 (OMIM:302960, 2/8)
- FANCB (FA complementation group B): VACTERL with hydrocephalus (ORPHA:3412, frequent)
- FZD2 (frizzled class receptor 2): Autosomal dominant Robinow syndrome (ORPHA:3107, frequent)
- GLI3 (GLI family zinc finger 3): Pallister-Hall syndrome (ORPHA:672, frequent); Pallister-Hall syndrome (OMIM:146510, very rare); Isolated tibial hemimelia (ORPHA:93322, very rare)
- HES7 (hes family bHLH transcription factor 7): spondylocostal dysostosis 4, autosomal recessive (OMIM:613686, 2/2)
- IKBKG (inhibitor of nuclear factor kappa B kinase regulatory subunit gamma): incontinentia pigmenti (OMIM:308300)
- JAG1 (jagged canonical Notch ligand 1): Alagille syndrome due to a JAG1 point mutation (OMIM:118450)
- KDM6A (lysine demethylase 6A): Kabuki syndrome (ORPHA:2322, very frequent)
- KMT2D (lysine methyltransferase 2D): Kabuki syndrome (ORPHA:2322, very frequent)
- KYNU (kynureninase): vertebral, cardiac, renal, and limb defects syndrome 2 (OMIM:617661, 2/2)
- LRP4 (LDL receptor related protein 4): Cenani-Lenz syndactyly syndrome (OMIM:212780, 1/12)
- MBD5 (methyl-CpG binding domain protein 5): intellectual developmental disorder, autosomal dominant 1 (OMIM:156200, 1/2)
- MBTPS2 (membrane bound transcription factor peptidase, site 2): BRESEK syndrome (ORPHA:85284, frequent)
- MEG3 (maternally expressed 3): Kagami-Ogata syndrome due to paternal uniparental disomy of chromosome 14 (ORPHA:96334, occasional)
- MESP2 (mesoderm posterior bHLH transcription factor 2): spondylocostal dysostosis 1, autosomal recessive (OMIM:277300, 2/3); spondylocostal dysostosis 2, autosomal recessive (OMIM:608681)
- MYH3 (myosin heavy chain 3): contractures, pterygia, and spondylocarpotarsal fusion syndrome 1A (OMIM:178110)
- ORC1 (origin recognition complex subunit 1): Meier-Gorlin syndrome 1 (OMIM:224690)
- POR (cytochrome p450 oxidoreductase): Antley-Bixler syndrome with genital anomalies and disordered steroidogenesis (OMIM:201750)
- PTCH1 (patched 1): Gorlin syndrome (ORPHA:377, occasional); basal cell nevus syndrome 1 (OMIM:109400)
- PTCH2 (patched 2): Gorlin syndrome (ORPHA:377, occasional)
- PTDSS1 (phosphatidylserine synthase 1): Lenz-Majewski hyperostotic dwarfism (OMIM:151050, 1/5)
- PUF60 (poly(U) binding splicing factor 60): 8q24.3 microdeletion syndrome (OMIM:615583, 1/1)
- RAD21 (RAD21 cohesin complex component): Cornelia de Lange syndrome 4 (OMIM:614701, occasional)
- RIPPLY2 (ripply transcriptional repressor 2): spondylocostal dysostosis 6, autosomal recessive (OMIM:616566, 2/2)
- ROR2 (ROR family WNT receptor 2): brachydactyly type B1 (OMIM:113000); autosomal recessive Robinow syndrome (OMIM:268310, 21/24)
- RTL1 (retrotransposon Gag like 1): Kagami-Ogata syndrome due to paternal uniparental disomy of chromosome 14 (ORPHA:96334, occasional)
- SEMA3E (semaphorin 3E): CHARGE syndrome (ORPHA:138, occasional)
- SF3B2 (splicing factor 3b subunit 2): craniofacial microsomia 1 (OMIM:164210)
- SIX6 (SIX homeobox 6): anophthalmia/microphthalmia-esophageal atresia syndrome (OMIM:206900)
- SON (SON DNA and RNA binding protein): ZTTK syndrome (OMIM:617140, 2/10); ZTTK syndrome (ORPHA:500150, occasional)
- SOX2 (SRY-box transcription factor 2): Anophthalmia/microphthalmia-esophageal atresia syndrome (ORPHA:77298, occasional); anophthalmia/microphthalmia-esophageal atresia syndrome (OMIM:206900)
- SUFU (SUFU negative regulator of hedgehog signaling): Gorlin syndrome (ORPHA:377, occasional)
- TBC1D24 (TBC1 domain family member 24): DOORS syndrome (ORPHA:79500, very rare)
- TBX2 (T-box transcription factor 2): vertebral anomalies and variable endocrine and T-cell dysfunction (OMIM:618223, 1/4)
- TBX6 (T-box transcription factor 6): spondylocostal dysostosis 5 (OMIM:122600, 26/26)
- TMCO1 (transmembrane and coiled-coil domains 1): craniofacial dysmorphism, skeletal anomalies, and impaired intellectual development 1 (OMIM:213980); Cerebrofaciothoracic dysplasia (ORPHA:1394, very frequent)
- VPS35L (VPS35 endosomal protein sorting factor like): 3C syndrome (ORPHA:7, occasional)
- WASHC5 (WASH complex subunit 5): Ritscher-Schinzel syndrome 1 (OMIM:220210); 3C syndrome (ORPHA:7, occasional)
- WDR83OS (WD repeat domain 83 opposite strand): neurodevelopmental disorder with variable familial hypercholanemia (OMIM:621016, 1/3)
- WNT5A (Wnt family member 5A): Autosomal dominant Robinow syndrome (ORPHA:3107, frequent)
- WNT7A (Wnt family member 7A): phocomelia, Schinzel type (OMIM:276820)

Genes in whose patients this phenotype was looked for and not seen (1):
- UGGT1 : Congenital disorder of glycosylation, type IICC (OMIM:621381, 0/10)

Further genes annotated to more specific terms (10):
- DOT1L (DOT1 like histone lysine methyltransferase)
- DST (dystonin)
- EIF5A (eukaryotic translation initiation factor 5A)
- FGFR1 (fibroblast growth factor receptor 1)
- GNPTAB (N-acetylglucosamine-1-phosphate transferase subunits alpha and beta)
- H3-3B (H3.3 histone B)
- MADD (MAP kinase activating death domain)
- PAICS (phosphoribosylaminoimidazole carboxylase and phosphoribosylaminoimidazolesuccinocarboxamide synthase)
- STAG2 (STAG2 cohesin complex component)
- UGGT1 (UDP-glucose glycoprotein glucosyltransferase 1)
